# NONHSAG018393

Organism: Homo sapiens
Source: miEAA, NPInter mature

microRNAs (6):
- hsa-miR-3064-3p
- hsa-miR-320b
- hsa-miR-320c
- hsa-miR-708-3p
- hsa-miR-6504-3p
- hsa-miR-149-3p
